Sulfolobus islandicus rod-shaped virus 1: curated Gene Ontology annotations
Source: UniProt-GOA
Evidence codes: EXP inferred from experiment

crossover junction DNA endonuclease activity (molecular function, GO:0008821)
- hjc (Crossover junction endodeoxyribonuclease): enables, EXP PMID:11399079
